# Denys-Drash syndrome

Organism: Homo sapiens
Source: DISEASES (Jensen lab), knowledge channel; confidence from 1 to 5

A syndrome that is characterized by the association of diffuse mesangial sclerosis (DMS), male pseudohermaphroditism with a 46,XY karyotype, and nephroblastoma that derives from an abnormality in the WT1 gene (Wilms' tumor suppressor gene).

Genes annotated directly (1):
- WT1 (WT1 transcription factor): confidence 5, MedlinePlus

Identifier: DOID:3764
Synonyms: DDS; Drash syndrome; nephropathy, Wilms tumor, and genital anomalies; pseudohermaphroditism, nephron disorder and Wilms' tumor; Wilms tumor and pseudohermaphroditism; Wilms tumor and pseudo- or true hermaphroditism
Parent terms: is a autosomal dominant disease; is a nephroblastoma; is a syndrome; is a 46, XY Disorders of Sex Development
